# antigen receptor-mediated signaling pathway

Organism: Rattus norvegicus
Source: Gene Ontology annotations
Aspect: biological process
Evidence codes: IBA biological aspect of ancestor; IEA electronic annotation; ISO sequence orthology; ISS sequence or structural similarity

The series of molecular signals initiated by the cross-linking of an antigen receptor on a B or T cell.

Genes annotated directly (4):
- Cd19 (CD19 molecule): involved in, IEA; ISO
- Bcar1 (BCAR1 scaffold protein, Cas family member): involved in, ISS; ISO
- Lax1 (lymphocyte transmembrane adaptor 1): acts upstream of or within, ISO | involved in, IBA
- Sh2b2 (SH2B adaptor protein 2): acts upstream of or within, ISO

Further genes annotated to more specific terms (136):
- Btnl4 (butyrophilin-like 4)
- Btnl9 (butyrophilin-like 9)
- Lat2 (linker for activation of T cells family, member 2)
- Cd28 (Cd28 molecule)
- Mef2c (myocyte enhancer factor 2C)
- Skap1 (src kinase associated phosphoprotein 1)
- Mnda (myeloid cell nuclear differentiation antigen)
- Cyrib (CYFIP related Rac1 interactor B)
- Eif2b5 (eukaryotic translation initiation factor 2B subunit epsilon)
- Btnl12 (butyrophilin-like 12)
- Btnl2 (butyrophilin-like 2)
- Khdrbs1 (KH RNA binding domain containing, signal transduction associated 1)
- Blk (BLK proto-oncogene, Src family tyrosine kinase)
- Siva1 (SIVA1, apoptosis-inducing factor)
- Itk (IL2-inducible T-cell kinase)
- Sos1 (SOS Ras/Rac guanine nucleotide exchange factor 1)
- Ube2n (ubiquitin-conjugating enzyme E2N)
- Sppl3 (signal peptide peptidase like 3)
- Ifng (interferon gamma)
- Rc3h1 (ring finger and CCCH-type domains 1)
- Icoslg (inducible T-cell co-stimulator ligand)
- Rc3h2 (ring finger and CCCH-type domains 2)
- Fosl2 (FOS like 2, AP-1 transcription factor subunit)
- Gata3 (GATA binding protein 3)
- Nfkb1 (nuclear factor kappa B subunit 1)
- Clec2h (C-type lectin domain family 2, member H)
- Cacnb3 (calcium voltage-gated channel auxiliary subunit beta 3)
- Traf6 (TNF receptor associated factor 6)
- Vtcn1 (V-set domain containing T cell activation inhibitor 1)
- Lime1 (Lck interacting transmembrane adaptor 1)
- Fyb2 (FYN binding protein 2)
- Eif2b3 (eukaryotic translation initiation factor 2B subunit gamma)
- Shc1 (SHC adaptor protein 1)
- Zfp683 (zinc finger protein 683)
- Abl1 (ABL proto-oncogene 1, non-receptor tyrosine kinase)
- Slc39a6 (solute carrier family 39 member 6)
- Carmil2 (capping protein regulator and myosin 1 linker 2)
- Stoml2 (stomatin like 2)
- Cblb (Cbl proto-oncogene B)
- Clec2d (C-type lectin domain family 2, member D)
- Ctla4 (cytotoxic T-lymphocyte-associated protein 4)
- Clec2dl1 (C-type lectin domain family 2 member D-like 1)
- Mapk1 (mitogen activated protein kinase 1)
- Plcg1 (phospholipase C, gamma 1)
- Plekha1 (pleckstrin homology domain containing A1)
- Dennd1b (DENN domain containing 1B)
- Wnk1 (WNK lysine deficient protein kinase 1)
- Zap70 (zeta chain of T cell receptor associated protein kinase 70)
- Cd276 (Cd276 molecule)
- Skint8 (selection and upkeep of intraepithelial T cells 8)
- Mog (myelin oligodendrocyte glycoprotein)
- Lat (linker for activation of T cells)
- Spn (sialophorin)
- Cd4 (Cd4 molecule)
- Grb2 (growth factor receptor bound protein 2)
- Fyn (FYN proto-oncogene, Src family tyrosine kinase)
- Themis2 (thymocyte selection associated family member 2)
- Clec2d2l1 (C-type lectin domain family 2 member D2 like 1)
- Shb (SH2 domain containing adaptor protein B)
- Btnl10 (butyrophilin like 10)
- Pde4b (phosphodiesterase 4B)
- Cd8a (CD8 subunit alpha)
- Clec2d2 (C-type lectin domain family 2 member D2)
- Skint1 (selection and upkeep of intraepithelial T cells 1)
- Syk (spleen associated tyrosine kinase)
- Malt1 (MALT1 paracaspase)
- Lyn (LYN proto-oncogene, Src family tyrosine kinase)
- Cd79b (CD79b molecule)
- Zc3h12a (zinc finger CCCH type containing 12A)
- Arpp21 (cAMP regulated phosphoprotein 21)
- Hras (HRas proto-oncogene, GTPase)
- Txk (TXK tyrosine kinase)
- Eif2b1 (eukaryotic translation initiation factor 2B subunit alpha)
- Eif2b4 (eukaryotic translation initiation factor 2B subunit delta)
- Cd8b (CD8 subunit beta)
- Foxp3 (forkhead box P3)
- Ptpn6 (protein tyrosine phosphatase, non-receptor type 6)
- Thy1 (Thy-1 cell surface antigen)
- ENSRNOG00000063827
- Nfam1 (NFAT activating protein with ITAM motif 1)
- Prkd2 (protein kinase D2)
- Lcp2 (lymphocyte cytosolic protein 2)
- Cacnb4 (calcium voltage-gated channel auxiliary subunit beta 4)
- Psen2 (presenilin 2)
- Rnf31 (ring finger protein 31)
- Btk (Bruton tyrosine kinase)
- Stk11 (serine/threonine kinase 11)
- Skint10 (selection and upkeep of intraepithelial T cells 10)
- Clec2d2l3 (C-type lectin domain family 2 member D2 like 3)
- Ms4a1 (membrane spanning 4-domains A1)
- RT1-Bb (RT1 class II, locus Bb)
- Tec (tec protein tyrosine kinase)
- Blnk (B-cell linker)
- Cd2ap (CD2-associated protein)
- Nckap1l (NCK associated protein 1 like)
- Clec2g (C-type lectin domain family 2, member G)
- Bmx (BMX non-receptor tyrosine kinase)
- Cd3g (CD3 gamma subunit of T-cell receptor complex)
- Pde4d (phosphodiesterase 4D)
- Vav3 (vav guanine nucleotide exchange factor 3)
- Nfatc2 (nuclear factor of activated T-cells 2)
- Lck (LCK proto-oncogene, Src family tyrosine kinase)
- Klhl6 (kelch-like family member 6)
- Fyb1 (FYN binding protein 1)
- Cd3e (CD3 epsilon subunit of T-cell receptor complex)
- Cd247 (Cd247 molecule)
- Bcl10 (BCL10, immune signaling adaptor)
- Ptpn22 (protein tyrosine phosphatase, non-receptor type 22)
- RT1-CE16 (RT1 class I, locus CE16)
- Cd38 (CD38 molecule)
- Prkcb (protein kinase C, beta)
- Nfkbiz (NFKB inhibitor zeta)
- Nras (NRAS proto-oncogene, GTPase)
- Themis3 (thymocyte selection associated family member 3)
- Crkl (CRK like proto-oncogene, adaptor protein)
- Cd79a (CD79a molecule)
- Bcl2 (BCL2, apoptosis regulator)
- Rbck1 (RANBP2-type and C3HC4-type zinc finger containing 1)
- Nfkbid (NFKB inhibitor delta)
- Bax (BCL2 associated X, apoptosis regulator)
- Rftn1 (raftlin lipid raft linker 1)
- Nfkbia (NFKB inhibitor alpha)
- Ripk2 (receptor-interacting serine-threonine kinase 2)
- Cd3d (CD3 delta subunit of T-cell receptor complex)
- ENSRNOG00000067562
- Psen1 (presenilin 1)
- Braf (B-Raf proto-oncogene, serine/threonine kinase)
- Plcg2 (phospholipase C, gamma 2)
- Eif2b2 (eukaryotic translation initiation factor 2B subunit beta)
- Fcho1 (FCH and mu domain containing endocytic adaptor 1)
- Ptprc (protein tyrosine phosphatase, receptor type, C)
- Btn1a1 (butyrophilin, subfamily 1, member A1)
- RT1-Db1 (RT1 class II, locus Db1)
- Tnfrsf21 (TNF receptor superfamily member 21)
- Themis (thymocyte selection associated)
- Clec2d2l2 (C-type lectin domain family 2 member D2 like 2)

Identifier: GO:0050851
Synonyms: antigen receptor-mediated signalling pathway
Parent terms: is a immune response-activating cell surface receptor signaling pathway
Child terms with annotated genes: T cell receptor signaling pathway (108); B cell receptor signaling pathway (42)
